GO term: voltage-gated calcium channel complex
Species: Gallus gallus
Database: Gene Ontology annotations
Description: A protein complex that forms a transmembrane channel through which calcium ions may pass in response to changes in membrane potential.
Identifier: GO:0005891
Synonyms: voltage gated calcium channel complex; voltage-dependent calcium channel complex; voltage-sensitive calcium channel complex
Parent terms: is a calcium channel complex; is a plasma membrane protein complex
Child terms with annotated genes: CatSper complex (2); ryanodine receptor complex (1); L-type voltage-gated calcium channel complex (8)
Aspect: cellular component
Evidence codes: IBA biological aspect of ancestor; IEA electronic annotation

Genes annotated directly (4):
- A0A8V0YMA3: part of, IBA; IEA
- CACHD1 (cache domain containing 1): part of, IBA
- CACNA2D2 (calcium voltage-gated channel auxiliary subunit alpha2delta 2): part of, IBA
- CACNA2D3 (calcium voltage-gated channel auxiliary subunit alpha2delta 3): part of, IBA

Genes annotated directly: part of, IEA (10):
- LOC107050760
- CACNA1A
- CACNA1G (calcium voltage-gated channel subunit alpha1 G)
- CACNG4 (calcium voltage-gated channel auxiliary subunit gamma 4)
- CACNG2 (calcium voltage-gated channel auxiliary subunit gamma 2)
- CACNG1 (calcium voltage-gated channel auxiliary subunit gamma 1)
- CACNA1F (calcium voltage-gated channel subunit alpha1 F)
- CACNA1B (calcium voltage-gated channel subunit alpha1 B)
- CACNA1S (calcium voltage-gated channel subunit alpha1 S)
- CACNA2D1 (calcium voltage-gated channel auxiliary subunit alpha2delta 1)

Genes annotated directly: part of, IEA; IBA (9):
CACNA1C, CACNA1D, CACNA1E, CACNA1H, CACNA1I, CACNB1, CACNB2, CACNB4, LOC107050029

Further genes annotated to more specific terms (3):
HSPA2, C1orf101, RYR2
